glucan 1,4-alpha-glucosidase activity
Caenorhabditis elegans, Gene Ontology annotations

Catalysis of the hydrolysis of terminal (1->4)-linked alpha-D-glucose residues successively from non-reducing ends of the chains with release of beta-D-glucose.

Identifier: GO:0004339
Synonyms: glucoamylase activity
Parent terms: is a alpha-glucosidase activity
Aspect: molecular function
Evidence codes: IEA electronic annotation

Genes annotated directly (2):
- aagr-2 (P-type domain-containing protein): enables, IEA
- aagr-1 (P-type domain-containing protein): enables, IEA
